Gene set: GOMF_SINGLE_STRANDED_DNA_3_5_DNA_EXONUCLEASE_ACTIVITY
Species: Homo sapiens
Database: MSigDB 2026.2.Hs, GO molecular function
Description: single-stranded DNA 3'-5' DNA exonuclease activity
Exact source: GO:0008310

Members (7):
TATDN3, POLG, MEIOB, EXD2, POLE, EXO5, ISG20
